GO term: NADP phosphatase activity
Species: Sus scrofa
Database: Gene Ontology annotations
Description: Catalysis of the reaction: H2O + NADP+ = NAD+ + phosphate.
Identifier: GO:0019178
Parent terms: is a phosphatase activity
Aspect: molecular function
Evidence codes: IEA electronic annotation

Genes annotated directly (1):
- NOCT (nocturnin): enables, IEA
